GO term: histone H3R26 arginine deiminase activity
Species: Mus musculus
Database: Gene Ontology annotations
Description: Catalysis of the reaction: H2O + histone H3 L-arginyl (position 26)= histone H3 L-citrullyl (position 26) + NH4+, resulting in histone H3 citrullination at position 26.
Identifier: GO:0140798
Synonyms: H3-R26 citrullination; histone H3-R26 arginine deiminase activity; histone-arginine deiminase activity (H3-R26 specific)
Parent terms: is a histone H3 arginine deiminase activity
Aspect: molecular function
Evidence codes: IEA electronic annotation; ISO sequence orthology

Genes annotated directly (2):
- Padi4 (peptidyl arginine deiminase, type IV): enables, IEA; ISO
- Padi2 (peptidyl arginine deiminase, type II): enables, IEA; ISO
